Organism: Homo sapiens
Source: Human Phenotype Ontology gene annotations

Genes with this phenotype in their diseases (2):
- ITGA2B (integrin subunit alpha 2b): Glanzmann thrombasthenia (ORPHA:849)
- ITGB3 (integrin subunit beta 3): Glanzmann thrombasthenia (ORPHA:849)

Genes in whose patients this phenotype was looked for and not seen (1):
- GP1BA (glycoprotein Ib platelet subunit alpha): Bernard-Soulier syndrome, type A2, autosomal dominant (OMIM:153670, 0/3)

Phenotype: Impaired collagen-related peptide-induced platelet aggregation
Abnormal response to collagen-related peptide (CRP) as manifested by reduced or lacking aggregation of platelets upon addition of CRP.
Identifier: HP:0031128
Parent terms: is a Impaired platelet aggregation
